NFIA (nuclear factor I A) (part 1 of 3)
Homo sapiens, GTRD 20.06

Method: at least one ChIP-seq meta-cluster of the factor in the promoter, -1000 to +100 bp from the transcription start site

Bound genes (6415):
A2M, A2ML1, AAAS, AADACP1, AADAT, AAMDC, AAMP, AAR2, ABALON, ABCA15P, ABCA17P, ABCA2, ABCA3, ABCA5, ABCA6, ABCB10, ABCB4, ABCB6, ABCC10, ABCC12, ABCC13, ABCC3, ABCC4, ABCD3, ABCE1,
ABHD12, ABHD13, ABHD16A, ABHD5, ABHD8, ABITRAM, ABL1, ABLIM2, ABR, ABT1, AC002064.2, AC002128.2, AC002310.2, AC002511.1, AC003102.1, AC003682.1, AC004156.1, AC004160.1, AC004233.1, AC004233.2, AC004241.4, AC004771.3, AC004839.2, AC004854.2, AC004895.1,
AC005154.4, AC005256.1, AC005280.1, AC005323.1, AC005329.2, AC005332.4, AC005342.2, AC005537.1, AC005586.2, AC005736.2, AC005779.2, AC005828.4, AC005841.1, AC005901.1, AC006111.1, AC006449.1, AC006460.1, AC007250.1, AC007272.1, AC007686.3, AC007728.3, AC007731.3, AC007780.1, AC007950.2, AC007953.1,
AC007991.3, AC008264.2, AC008440.3, AC008443.4, AC008543.3, AC008572.1, AC008592.2, AC008686.1, AC008735.2, AC009093.4, AC009126.1, AC009133.4, AC009163.6, AC009269.5, AC009560.1, AC009570.1, AC009720.1, AC009754.1, AC009812.1, AC010271.2, AC010273.3, AC010327.5, AC010333.3, AC010335.1, AC010487.3,
AC010735.2, AC010761.2, AC010761.5, AC010883.1, AC010997.3, AC011005.4, AC011466.1, AC011498.1, AC011731.1, AC011891.2, AC012442.2, AC012511.1, AC012615.1, AC012615.4, AC013403.2, AC013546.1, AC015660.2, AC015795.1, AC015849.2, AC015917.2, AC015987.1, AC016257.1, AC016907.2, AC017076.1, AC019254.1,
AC020656.1, AC020656.2, AC020661.2, AC020663.3, AC020891.1, AC020922.3, AC020931.1, AC020978.4, AC021188.1, AC021713.1, AC022098.2, AC022146.2, AC022150.1, AC022364.1, AC023158.2, AC023347.1, AC023509.3, AC023906.3, AC024267.6, AC024575.1, AC025048.1, AC025287.3, AC026202.3, AC026458.2, AC026471.4,
AC026803.2, AC026954.3, AC027601.3, AC027801.1, AC051649.1, AC061975.4, AC064801.1, AC064805.1, AC064807.3, AC067750.1, AC067930.1, AC068205.2, AC068385.1, AC068675.1, AC068831.6, AC069213.1, AC073283.2, AC073655.1, AC074257.1, AC074286.1, AC078850.2, AC079305.1, AC079305.3, AC079313.2, AC080013.5,
AC083843.2, AC084018.1, AC084018.2, AC084211.1, AC084781.2, AC084864.1, AC084871.1, AC087752.3, AC090109.1, AC090115.1, AC090193.1, AC090527.3, AC090630.1, AC090753.1, AC090844.2, AC091271.1, AC091564.6, AC092068.1, AC092119.2, AC092807.3, AC092839.2, AC092944.1, AC093072.1, AC093152.1, AC093334.1,
AC093726.1, AC093904.1, AC095057.2, AC096920.1, AC097372.1, AC097641.2, AC098850.2, AC099313.1, AC099343.2, AC099508.1, AC099681.3, AC100793.2, AC100835.1, AC103591.3, AC103703.1, AC103724.3, AC104187.1, AC104411.1, AC104564.4, AC104695.4, AC104985.1, AC105105.2, AC106874.1, AC107884.2, AC109597.2,
AC110769.2, AC111149.2, AC111182.1, AC112219.2, AC112484.1, AC112907.1, AC114401.1, AC116025.2, AC116036.2, AC118553.1, AC123912.2, AC124276.1, AC124861.1, AC126175.2, AC133552.5, AC133919.2, AC134312.6, AC134772.1, AC135050.5, AC136475.5, AC136475.7, AC136628.1, AC137579.1, AC138512.1, AC139493.2,
AC139530.1, AC142472.1, AC145124.1, AC145285.3, AC233280.1, AC233992.3, AC242426.2, AC242426.3, AC245014.1, AC245014.3, AC254629.1, ACAA1, ACAA2, ACACA, ACACB, ACAP3, ACAT1, ACBD4, ACE2, ACE2-DT, ACIN1, ACKR2, ACLY, ACOT11, ACOT6,
ACOT7, ACOT9, ACOX1, ACOX2, ACOX3, ACOXL-AS1, ACP2, ACP3, ACSF2, ACSL3, ACSL5, ACSL6, ACSM1, ACSM2A, ACSM2B, ACSM4, ACSM5, ACSS1, ACSS2, ACTB, ACTG1, ACTL6B, ACTMAP, ACTN3, ACTN4,
ACTR3, ACTR3C, ACTR6, ACVR1, ACVR2A, ACVR2B, ACVR2B-AS1, ACYP2, ADAM11, ADAM15, ADAM22, ADAM33, ADAMTS1, ADAMTS12, ADAMTS6, ADAMTSL2, ADAMTSL3, ADAP1, ADAT2, ADCK5, ADCY7, ADCY9, ADCYAP1, ADD3-AS1, ADGRA3,
ADGRB2, ADGRB3, ADGRE2, ADGRL1, ADIPOR1, ADIPOR2, ADISSP, ADK, ADNP, ADORA2A, ADPGK, ADPRS, ADRA1D, ADRM1, ADSS1, AEBP2, AFG1L, AFP, AGAP3, AGBL5, AGFG1, AGGF1, AGK, AGK-DT, AGMAT,
AGMO, AGPAT3, AGPS, AGPS-DT, AGR2, AGT, AGXT, AGXT2, AHCYL1, AHCYL2, AHNAK, AHNAK2, AHR, AHSA2P, AHSG, AIDAP2, AIFM2, AJ009632.2, AJUBA, AK4, AK7, AKAIN1, AKAP1, AKAP1-DT, AKAP13,
AKAP2, AKAP3, AKAP7, AKAP8L, AKIRIN1, AKR1A1, AKR1B10, AKR1C1, AKT1S1, AKTIP, AL008718.2, AL021878.2, AL022313.2, AL022315.1, AL022323.2, AL022724.2, AL023881.1, AL031118.1, AL031123.2, AL031274.1, AL031593.1, AL031665.2, AL031848.2, AL034428.1, AL078590.1,
AL080276.2, AL096828.3, AL117332.1, AL117379.1, AL122035.2, AL132711.1, AL132712.1, AL132801.1, AL133346.1, AL133410.1, AL135905.1, AL136141.1, AL136298.1, AL137802.2, AL138831.2, AL139120.1, AL139230.1, AL139412.1, AL157400.3, AL157813.1, AL157904.1, AL158152.2, AL161668.1, AL161729.1, AL161756.1,
AL161937.1, AL162311.3, AL162386.2, AL162591.2, AL163953.1, AL353708.3, AL353747.2, AL353803.4, AL354892.2, AL355303.1, AL355310.3, AL355472.3, AL355803.1, AL356309.1, AL356310.1, AL356488.2, AL357033.3, AL357673.2, AL358472.4, AL358473.1, AL358933.1, AL359182.1, AL359710.1, AL359878.1, AL360268.2,
AL360270.3, AL365295.1, AL365436.2, AL390066.1, AL390294.1, AL390719.2, AL392172.1, AL442128.2, AL445531.1, AL450468.2, AL451085.1, AL512288.1, AL513165.1, AL590867.1, AL592146.1, AL592431.1, AL596094.1, AL645608.1, AL663074.1, AL691482.3, AL731577.1, AL731577.2, AL731684.1, AL807757.2, ALAS1,
ALB, ALDH16A1, ALDH1A2, ALDH3A1, ALDH3A2, ALDH3B1, ALDH4A1, ALDOA, ALDOC, ALG1, ALG10, ALG10B, ALG1L1P, ALG3, ALG5, ALG6, ALK, ALKAL2, ALKBH1, ALKBH2, ALLC, ALPK1, AMBP, AMN1, AMN1-AS1,
AMOTL2, AMPD2, AMPD3, AMPH, AMZ1, AMZ2, AMZ2P1, ANAPC10, ANAPC5, ANAPC7, ANGEL1, ANGPTL1, ANGPTL2, ANGPTL8, ANKHD1, ANKHD1-DT, ANKHD1-EIF4EBP3, ANKRD10, ANKRD11, ANKRD11-AS2, ANKRD13B, ANKRD2, ANKRD20A11P, ANKRD20A5P, ANKRD34C-AS1,
ANKRD36, ANKRD40, ANKRD46, ANO10, ANO4, ANO8, ANP32E, ANPEP, ANTKMT, ANTXR2, ANXA10, ANXA11, ANXA2, ANXA6, ANXA9, AOC1, AOC4P, AP000355.1, AP000424.2, AP000547.3, AP000640.1, AP000769.2, AP000821.1, AP000944.1, AP001107.2,
AP001107.5, AP001172.2, AP001178.1, AP001267.1, AP001267.4, AP001363.2, AP001453.1, AP001970.1, AP002761.2, AP002770.1, AP002893.1, AP003068.1, AP003128.1, AP003174.1, AP003306.1, AP003774.1, AP005329.3, AP006333.2, AP006621.1, AP006623.1, AP1G2, AP2A1, AP2A2, AP2S1, AP3B2,
AP3D1, AP3M2, AP3S1, AP3S2, AP4E1, APBA1, APBA3, APBB1, APC, APLN, APLP2, APOA1, APOA5, APOB, APOBEC3H, APOC2, APOL1, APOL2, APOL4, APOLTP, APOO, APOOL, APP, APP-DT, APPBP2,
APPL2, APTX, AQP3, AQP5, AQP5-AS1, AQP6, AQR, ARAP3, ARF5, ARFGAP3, ARFGEF1, ARFGEF1-DT, ARFGEF3, ARFIP1, ARFRP1, ARHGAP21, ARHGAP23, ARHGAP24, ARHGAP25, ARHGAP26, ARHGAP29-AS1, ARHGAP4, ARHGDIG, ARHGEF1, ARHGEF10L,
ARHGEF17, ARHGEF17-AS1, ARHGEF2, ARHGEF28, ARHGEF37, ARHGEF39, ARHGEF40, ARHGEF6, ARHGEF7, ARID1A, ARID1B, ARID2, ARID3B, ARID4A, ARL4A, ARL4D, ARL6IP5, ARL8B, ARLNC1, ARMC8, ARMH2, ARPC2, ARPC3, ARRB1, ARRDC1,
ARRDC2, ARRDC3, ARSB, ARSD, ARSF, ART3, ART4, ARVCF, ASAH2B, ASAP2, ASB1, ASB13, ASB16-AS1, ASB6, ASB7, ASB9, ASCC2, ASGR1, ASGR2, ASPSCR1, ASS1, ASXL2, ATAD2, ATF3, ATF5,
ATF6, ATF7, ATF7-NPFF, ATF7IP, ATF7IP2, ATG12, ATG2A, ATG4B, ATG4D, ATG5, ATIC, ATL1, ATMIN, ATP11A, ATP1A3, ATP1A4, ATP23, ATP2B4, ATP5F1E, ATP5IF1, ATP5MC2, ATP5MC3, ATP5MF, ATP5MF-PTCD1, ATP5MG,
ATP5MGP3, ATP5MK, ATP6V0A1, ATP6V0A2, ATP6V0A4, ATP6V0D1, ATP6V0D1-DT, ATP6V0E1, ATP6V1A, ATP6V1B2, ATP6V1G2, ATP6V1G2-DDX39B, ATP8B3, ATP9A, ATR, ATRAID, ATXN1, ATXN2L, ATXN7, ATXN7L3, AURKAIP1, AUTS2, AVIL, AVPI1, AXIN2,
AXL, AZI2, B2M, B3GAT3, B3GNT3, B3GNT5, B3GNT8, B4GALT2, B4GALT3, B4GALT4, BACC1, BACH2, BAG4, BAHCC1, BAIAP2, BAMBI, BANF1, BAP1, BARHL1, BASP1, BATF2, BAX, BAZ2A, BBOX1, BBS1,
BBS2, BBX, BCAM, BCAN-AS2, BCAP29, BCAR1, BCAR3, BCKDHA, BCKDK, BCL6, BCL9, BCL9L, BCOR, BCR, BCRP3, BDH1, BDH2, BEND3, BEND6, BEST1, BFSP1, BGN, BHLHE40, BHLHE40-AS1, BICDL1,
BICRA, BICRA-AS2, BIK, BIN1, BIRC7, BISPR, BIVM, BLACAT1, BLM, BLMH, BLOC1S2, BLOC1S3, BLOC1S5, BLOC1S5-TXNDC5, BLOC1S6, BLTP3A, BLTP3B, BLTP3B-DT, BMF, BMI1, BMP1, BMPR1A, BMS1, BMS1P4, BMS1P4-AGAP5,
BNIP1, BNIP2, BNIP3, BOLA3, BOLA3-DT, BORCS8, BPHL, BPIFB2, BPNT1, BPTF, BRD10, BRD2, BRD3, BRD4, BRF2, BRI3, BRI3BP, BRINP2, BROX, BSG, BSN-DT, BSND, BST2, BTAF1, BTBD1,
BTBD16, BTBD3, BTF3L4, BTG1, BTN3A2, BUD13, BUD13-DT, BUD31, BX284668.6, BYSL, C11orf40, C11orf52, C11orf68, C12orf57, C12orf76, C14orf180, C16orf86, C17orf75, C19orf12, C19orf44, C19orf53, C1D, C1orf105, C1orf185, C1orf232,
C1orf56, C1RL, C2, C2CD2L, C2CD3, C2orf42, C3, C3orf38, C3orf49, C3P1, C4BPA, C4BPB, C4orf36, C5orf22, C5orf24, C6orf89, C8A, C8B, C8orf82, C9orf152, C9orf85, CA1, CA11, CA13, CA14,
CA2, CA5A, CA9, CAB39, CABLES1, CABLES2, CABP1, CABP1-DT, CABP4, CACNA1A, CACNA2D4, CACNB4, CACNG2, CACUL1, CADM4, CADPS, CADPS2, CALCP, CALD1, CALHM4, CALM1, CALML6, CALR3, CALU, CAMK1,
CAMK2D, CAMLG, CAMP, CAMTA2, CAND1, CAP1, CAP1P2, CAPN1, CAPN10, CAPN2, CAPN3, CAPS2, CAPZB, CARD10, CARD19, CARD8, CARF, CARHSP1, CARHSP1-DT, CARMIL2, CASC11, CASKIN2, CASP4, CASP6, CASP7,
CASP9, CASS4, CASTOR3P, CAT, CATSPERB, CATSPERG, CATSPERZ, CAV1, CAVIN2, CBARP, CBFA2T2, CBLN3, CBR1, CBR3-AS1, CBS, CBX1, CBX2, CBX3, CBX4, CCDC106, CCDC107, CCDC117, CCDC124, CCDC125, CCDC13-AS1,
CCDC134, CCDC138, CCDC144CP, CCDC15, CCDC150, CCDC154, CCDC157, CCDC159, CCDC160, CCDC17, CCDC170, CCDC183, CCDC183-AS1, CCDC192, CCDC194, CCDC25, CCDC33, CCDC43, CCDC57, CCDC59, CCDC6, CCDC68, CCDC69, CCDC74BP1, CCDC88A,
CCDC88B, CCDC88C, CCDC88C-DT, CCDC91, CCDC92, CCDC92B, CCDC9B, CCL15, CCL16, CCL20, CCM2, CCN2, CCN5, CCNC, CCND1, CCND3, CCNE1, CCNH, CCNL2, CCNT1, CCNT2, CCNYL1, CCR10, CCT2, CCT3,
CCT4, CCT5, CCT6B, CCT7, CCT8L1P, CCZ1, CD163, CD22, CD248, CD274, CD2AP, CD300E, CD33, CD46, CD63, CD70, CD72, CD9, CDC123, CDC14B, CDC25C, CDC26, CDC37L1, CDC37L1-DT, CDC42EP4,
CDC42SE1, CDC73, CDCA2, CDCA3, CDCA7, CDCA8, CDH22, CDH23, CDH23-AS1, CDH24, CDHR4, CDIN1, CDIP1, CDK11A, CDK15, CDK17, CDK5R1, CDK5RAP1, CDK5RAP2, CDK5RAP3, CDK7, CDKL2, CDKL4, CDKN1A, CDKN1B,
CDKN2AIP, CDKN2C, CDON, CDRT15P3, CDV3, CDYL, CDYL-AS1, CDYL2, CEACAM1, CEACAM16-AS1, CEACAM21, CEBPB, CEBPG, CELA3A, CELF1, CELF3, CELSR1, CENPA, CENPF, CENPI, CENPL, CENPM, CENPO, CENPT, CENPU,
CEP112, CEP120, CEP152, CEP170, CEP170B, CEP192P1, CEP250, CEP55, CEP57, CEP68, CEP95, CERCAM, CERS4, CES2, CETN2, CFAP119, CFAP157, CFAP161, CFAP20, CFAP44, CFAP54, CFAP57, CFAP65, CFAP65-AS1, CFAP68,
CFAP69, CFAP74, CFAP97, CFDP1, CFHR4, CFI, CFL1, CFL1P1, CFLAR, CGGBP1, CGNL1, CGRRF1, CHAC1, CHAC2, CHAMP1, CHCHD1, CHCHD10, CHCHD6, CHCT1, CHD1L, CHD3, CHD6, CHD9, CHDH, CHI3L2,
CHIA, CHIC2, CHILL1, CHKA, CHMP4C, CHN1, CHN2, CHODL, CHP1, CHRNA4, CHRNA7, CHST15, CHST3, CHST4, CIAO1, CIAO2A, CIAO2B, CIAPIN1, CIB1, CIB4, CIC, CIDEC, CIDECP1, CIITA, CILK1,
CIMIP6, CIPC, CIRBP, CISD3, CISH, CITED2, CKB, CKS2, CLASP1, CLASP2, CLCN6, CLDN1, CLDN14, CLDN16, CLDN2, CLDN34, CLDN4, CLDN6, CLDN7, CLDND1, CLDND1-AS1, CLEC16A, CLEC2D, CLGN, CLIC2,
CLIC4, CLIP1, CLK2, CLK3, CLMP, CLNS1A, CLOCK, CLPB, CLPTM1, CLPTM1L, CLSPN, CLTC, CLTCL1, CLU, CLUL1, CLVS1, CMC2, CMTM3, CMTM6, CMTR1, CMTR2, CNDP2, CNGA1, CNGB1, CNIH2,
CNN2P12, CNNM3, CNOT11, CNOT12, CNOT6, CNP, CNPPD1, CNRIP1, CNTD1, CNTLN, CNTNAP1, COA3, COA6, COA6-AS1, COASY, COBLL1, COG3, COG5, COL16A1, COL18A1-AS2, COL19A1, COL1A1, COL27A1, COL4A2, COL6A4P1,
COL6A5, COL7A1, COL8A2, COL9A1, COMMD1, COMMD2, COMMD4, COMMD5, COMMD6, COPB1, COPB2, COPB2-DT, COPG2, COPS4, COPS5, COPS6, COPS7B, COPS8, COPS8-DT, COPZ1, COQ5, COQ8B, COQ9, CORO1A, CORO1C,
CORO6, COX16, COX6B2, COX8A, CP, CPB2-AS1, CPD, CPE, CPEB2, CPEB2-DT, CPEB3, CPLX2, CPN2, CPOX, CPSF1, CPSF3, CPSF4, CPT1A, CPT2, CPTP, CPVL, CRADD, CRAT, CRB1, CREB1,
CREB3, CREB3L1, CREB5, CREBL2, CRELD1, CRIM1, CRIM1-DT, CRIP1, CRIP2, CRIPTO, CRISPLD2, CRKL, CRLF3, CRLS1, CROCCP2, CRPPA-AS1, CRTAP, CRTC3, CRTC3-AS1, CRY2, CRYAB, CRYM, CRYZL2P, CRYZL2P-SEC16B, CS,
CSAD, CSF1, CSF3R, CSMD1, CSNK1D, CSNK2A1, CSNK2B, CSPG4, CSPG5, CSPP1, CSRNP1, CSRP1, CSRP1-AS1, CST3, CST5, CST9, CSTPP1, CTDSPL2, CTHRC1, CTNNA1, CTNNA1-AS1, CTNNAL1, CTNNB1, CTNNBL1, CTNND1,
CTNS, CTSA, CTSB, CTSD, CTSH, CTSZ, CTTN, CTXN2, CUEDC1, CUL4A, CUL7, CUX1, CWC27, CX3CL1, CXCL2, CXCL8, CXCR6, CXorf38, CXXC4-AS1, CXXC5, CYB5A, CYB5B, CYB5R3, CYB5R4, CYB5R5,
CYBC1, CYBRD1, CYFIP1, CYGB, CYLD, CYLD-AS1, CYP17A1, CYP1B1-AS1, CYP27B1, CYP2J2, CYP2R1, CYP39A1, CYP3A43, CYP3A5, CYP4A11, CYP4F11, CYP4F12, CYP4F2, CYP4F3, CYP4F36P, CYP4F8, CYP7A1, CYP8B1, CYREN, CYRIB,
CYTH1, CYTH3, DAAM1, DAB2IP, DACT3, DACT3-AS1, DAG1, DAGLA, DAGLB, DAP, DAP-DT, DAPK2, DAPP1, DARS1, DARS2, DAZAP2, DBNDD2, DCAF11, DCAF17, DCAF4L2, DCAF6, DCAF7, DCAF8, DCAF8-DT, DCBLD2,
DCDC2B, DCHS2, DCK, DCP1A, DCPH1, DCTD, DCTN1, DCTN2, DCTN4, DCUN1D2, DCUN1D3, DCUN1D4, DDAH2, DDB1, DDB2, DDC, DDIT4, DDIT4-AS1, DDR1, DDR2, DDX1, DDX11L10, DDX11L5, DDX19A, DDX19A-DT,
DDX41, DDX47, DDX5, DDX51, DDX54, DDX55, DEAF1, DECR1, DECR2, DEF6, DEK, DELE1, DEMA1, DENND10, DENND1A, DENND3, DENND4B, DENND5A, DENND6A, DENND6A-DT, DEPDC4, DEPDC5, DEPP1, DESI1, DESI2,
DGAT2, DGCR2, DGCR8, DGKA, DGKD, DGUOK, DHCR24, DHCR7, DHODH, DHPS, DHRS13, DHRS2, DHRS4L2, DHX32, DHX40, DHX8, DHX9, DIABLO, DIAPH1, DIAPH3, DICER1, DICER1-AS1, DIDO1, DIO1, DIP2A,
DIP2B, DIP2C, DIPK1A, DIPK1B, DIS3L, DISC1, DIXDC1, DKFZP434A062, DKKL1, DLC1, DLG2, DLG3, DLG5, DLGAP4, DMAC2L, DMAP1, DMBX1, DMGDH, DMKN, DMTN, DMXL2, DNAAF3, DNAH1, DNAH11, DNAH7,
DNAI1, DNAJB1, DNAJB12, DNAJB2, DNAJB4, DNAJB5, DNAJB6, DNAJC11, DNAJC16, DNAJC19, DNAJC2, DNAJC28, DNAJC4, DNAJC6, DNER, DNHD1, DNLZ, DNM3, DNMBP-AS1, DNMT1, DNMT3A, DNPH1, DNTTIP2, DOCK4, DOCK6,
DOHH, DOK3, DOK7, DOLK, DONSON, DOP1B, DOT1L, DPAGT1, DPH1, DPH5, DPH6, DPH7, DPP3, DPP4, DPP8, DPP9, DPY19L3, DPY19L4, DR1, DRAP1, DRC9, DRD3, DRG1, DRG2, DROSHA,
DSCC1, DSP, DSP-AS1, DST, DSTYK, DTX4, DUS1L, DUS4L, DUSP1, DUSP14, DUSP19, DUSP29, DUSP4, DUSP9, DYM, DYNC1H1, DYNC2I2, DYNLL1, DYNLT3, DYSF, E2F3, E2F6, E2F8, EBPL, ECE2,
ECH1, ECI1, ECPAS, EDC4, EEF1A1, EEF1AKMT1, EEF1AKMT2, EEF1D, EEF2K, EEF2KMT, EEFSEC, EEPD1, EFCAB12, EFCAB13, EFCAB14, EFL1, EFNA1, EFNA3, EFNA4, EFNA4-EFNA3, EFNB1, EFR3B, EGFR-AS1, EGLN2, EGR2,
EHBP1L1, EHD4, EHMT1, EHMT2, EID3, EIF1, EIF1AD, EIF2AK1, EIF2AK4, EIF2B3, EIF2B5, EIF2D, EIF2S2, EIF2S3, EIF3F, EIF3G, EIF4A1, EIF4A3, EIF4B, EIF4E3, EIF4EBP2, EIF4EBP3, EIF4G1, EIF4H, ELAC2,
ELANE, ELF1, ELF2, ELF3, ELFN1-AS1, ELK4, ELL, ELL3, ELMO1, ELMO2, ELOVL1, ELOVL2, ELOVL2-AS1, ELOVL6, ELP1, ELP6, EMC1, EMC10, EMG1, EMG1-1, EMID1, EML1, EML2, EML3, EMP2,
ENC1, ENKD1, ENO3, ENOPH1, ENOSF1, ENOX2, ENPEP, ENPP1, ENPP3, ENSG00000004866, ENSG00000111850, ENSG00000115239, ENSG00000120709, ENSG00000124593, ENSG00000130703, ENSG00000132204, ENSG00000136315, ENSG00000137843, ENSG00000144455, ENSG00000152926, ENSG00000158169, ENSG00000159239, ENSG00000164053, ENSG00000164616, ENSG00000165121,
ENSG00000167774, ENSG00000167807, ENSG00000172014, ENSG00000173366, ENSG00000176933, ENSG00000178882, ENSG00000179362, ENSG00000180071, ENSG00000181135, ENSG00000181222, ENSG00000182257, ENSG00000182531, ENSG00000182621, ENSG00000184220, ENSG00000186301, ENSG00000186854, ENSG00000188002, ENSG00000189348, ENSG00000196096, ENSG00000196114, ENSG00000196295, ENSG00000196605, ENSG00000196741, ENSG00000197182, ENSG00000197536,
ENSG00000197943, ENSG00000198106, ENSG00000198454, ENSG00000198948, ENSG00000202360, ENSG00000203321, ENSG00000203497, ENSG00000203709, ENSG00000203804, ENSG00000204188, ENSG00000204860, ENSG00000205534, ENSG00000205682, ENSG00000205794, ENSG00000206417, ENSG00000206828, ENSG00000212978, ENSG00000213016, ENSG00000213160, ENSG00000213204, ENSG00000213228, ENSG00000213355, ENSG00000213486, ENSG00000213525, ENSG00000213561,
ENSG00000213735, ENSG00000213904, ENSG00000213946, ENSG00000214289, ENSG00000214369, ENSG00000214646, ENSG00000214900, ENSG00000215096, ENSG00000215158, ENSG00000215237, ENSG00000215380, ENSG00000215483, ENSG00000216775, ENSG00000217078, ENSG00000218198, ENSG00000218617, ENSG00000219993, ENSG00000223398, ENSG00000223478, ENSG00000223741, ENSG00000223745, ENSG00000223768, ENSG00000223813, ENSG00000223946, ENSG00000224043,
ENSG00000224086, ENSG00000224093, ENSG00000224094, ENSG00000224157, ENSG00000224277, ENSG00000224321, ENSG00000224467, ENSG00000224505, ENSG00000224579, ENSG00000224614, ENSG00000224616, ENSG00000224666, ENSG00000224713, ENSG00000224916, ENSG00000224963, ENSG00000225046, ENSG00000225216, ENSG00000225511, ENSG00000225549, ENSG00000225640, ENSG00000225650, ENSG00000225806, ENSG00000225807, ENSG00000225969, ENSG00000225981,
ENSG00000226043, ENSG00000226242, ENSG00000226261, ENSG00000226330, ENSG00000226435, ENSG00000226445, ENSG00000226580, ENSG00000226604, ENSG00000226641, ENSG00000226900, ENSG00000226945, ENSG00000226972, ENSG00000227028, ENSG00000227036, ENSG00000227038, ENSG00000227069, ENSG00000227589, ENSG00000227634, ENSG00000227709, ENSG00000227722, ENSG00000227775, ENSG00000227790, ENSG00000228044, ENSG00000228146, ENSG00000228274,
ENSG00000228616, ENSG00000228624, ENSG00000228782, ENSG00000228816, ENSG00000228835, ENSG00000228839, ENSG00000228897, ENSG00000228903, ENSG00000228933, ENSG00000228952, ENSG00000229015, ENSG00000229155, ENSG00000229167, ENSG00000229334, ENSG00000229498, ENSG00000229559, ENSG00000229582, ENSG00000229672, ENSG00000229716, ENSG00000229766, ENSG00000229862, ENSG00000229931, ENSG00000229947, ENSG00000230428, ENSG00000230434,
ENSG00000230438, ENSG00000230647, ENSG00000230658, ENSG00000230952, ENSG00000231170, ENSG00000231188, ENSG00000231207, ENSG00000231294, ENSG00000231741, ENSG00000231747, ENSG00000231802, ENSG00000231909, ENSG00000231916, ENSG00000231988, ENSG00000232098, ENSG00000232332, ENSG00000232369, ENSG00000232380, ENSG00000232504, ENSG00000232725, ENSG00000232743, ENSG00000232756, ENSG00000232874, ENSG00000232909, ENSG00000233038,
ENSG00000233098, ENSG00000233155, ENSG00000233203, ENSG00000233313, ENSG00000233396, ENSG00000233440, ENSG00000233492, ENSG00000233529, ENSG00000233627, ENSG00000233708, ENSG00000233766, ENSG00000233780, ENSG00000233860, ENSG00000233871, ENSG00000233975, ENSG00000234233, ENSG00000234350, ENSG00000234353, ENSG00000234393, ENSG00000234509, ENSG00000234513, ENSG00000234678, ENSG00000234688, ENSG00000234789, ENSG00000234967,
ENSG00000235010, ENSG00000235020, ENSG00000235062, ENSG00000235084, ENSG00000235159, ENSG00000235354, ENSG00000235497, ENSG00000235910, ENSG00000235945, ENSG00000236153, ENSG00000236168, ENSG00000236307, ENSG00000236504, ENSG00000236519, ENSG00000236591, ENSG00000236751, ENSG00000237027, ENSG00000237107, ENSG00000237141, ENSG00000237154, ENSG00000237158, ENSG00000237301, ENSG00000237352, ENSG00000237601, ENSG00000237663,
ENSG00000237888, ENSG00000237945, ENSG00000238164, ENSG00000238290, ENSG00000239552, ENSG00000240429, ENSG00000241990, ENSG00000242198, ENSG00000242444, ENSG00000242507, ENSG00000243193, ENSG00000243507, ENSG00000243802, ENSG00000244301, ENSG00000244480, ENSG00000244541, ENSG00000244619, ENSG00000245330, ENSG00000245468, ENSG00000245552, ENSG00000245750, ENSG00000245768, ENSG00000245904, ENSG00000246334, ENSG00000246889,
ENSG00000247199, ENSG00000247317, ENSG00000247844, ENSG00000248050, ENSG00000248121, ENSG00000248128, ENSG00000248227, ENSG00000248235, ENSG00000248275, ENSG00000248740, ENSG00000248996, ENSG00000249069, ENSG00000249175, ENSG00000249249, ENSG00000249257, ENSG00000249262, ENSG00000249363, ENSG00000249406, ENSG00000249572, ENSG00000249673, ENSG00000249740, ENSG00000249763, ENSG00000250256, ENSG00000250264, ENSG00000250282,
ENSG00000250339, ENSG00000250529, ENSG00000250629, ENSG00000250771, ENSG00000250900, ENSG00000250966, ENSG00000251131, ENSG00000251288, ENSG00000251537, ENSG00000251675, ENSG00000251685, ENSG00000252139, ENSG00000252192, ENSG00000252409, ENSG00000253047, ENSG00000253196, ENSG00000253257, ENSG00000253320, ENSG00000253394, ENSG00000253410, ENSG00000253445, ENSG00000253549, ENSG00000253552, ENSG00000253567, ENSG00000253633
